Organism: Homo sapiens
Source: DisGeNET, all sources
Class: Disease or Syndrome

Score 0.3 or more (1):
SLC6A8

Score 0.1 to 0.3 (3):
GATM GAMT PNCK

Score below 0.1, mostly text-mined (6):
CALCR, CALR, DLG3, POU3F3, ABCG2, BCAP31

Disease: Creatine deficiency, X-linked
UMLS: C1845862
